microRNA set: NONHSAG036569
Species: Homo sapiens
Database: miEAA, NPInter mature

microRNAs (3):
- hsa-miR-212-5p
- hsa-miR-132-3p
- hsa-miR-186-3p
